Organism: Homo sapiens
Source: TFLink, small- and large-scale evidence

Targets (1):
OLR1

Transcription factor: HR (HR lysine demethylase and nuclear receptor corepressor)
